pontocerebellar hypoplasia type 1D
Drosophila melanogaster, Alliance of Genome Resources disease annotations

A pontocerebellar hypoplasia type 1 characterized by severe hypotonia and motor neuronopathy detectable at birth or in infancy that has material basis in homozygous or compound heterozygous mutation in the EXOSC9 gene on chromosome 4q27.

Identifier: DOID:0112323
Synonyms: EXOSC9-RELATED CONDITION; PCH1D
Parent terms: is a autosomal recessive disease; is a pontocerebellar hypoplasia type 1
Evidence codes: IEA electronic annotation

Associated genes (1):
- Rrp45 (Rrp45): implicated via orthology, IEA based on EXOSC9 (Hsa), RRP45 (Sce)
